GO term: neuromedin U receptor activity
Species: Xenopus laevis
Database: Gene Ontology annotations
Description: Combining with neuromedin U to initiate a change in cell activity.
Identifier: GO:0001607
Synonyms: NMUR activity
Parent terms: is a neuropeptide receptor activity
Aspect: molecular function
Evidence codes: IEA electronic annotation

Genes annotated directly: enables, IEA (4):
nmur1.L, nmur1.S, nmur2.L, nmur2.S
